Organism: Homo sapiens
Source: miEAA, miRTarBase mature

microRNAs (4):
- hsa-miR-24-3p
- hsa-miR-130a-3p
- hsa-miR-197-3p
- hsa-miR-346

microRNA set: IL18
